microRNA set: cellular response to cortisol stimulus (GO:0071387)
Species: Homo sapiens
Database: miEAA, GO Annotations indirect mature

microRNAs (23):
hsa-miR-6862-3p hsa-miR-431-5p hsa-miR-218-5p hsa-miR-6784-3p hsa-miR-33a-5p hsa-miR-335-5p hsa-miR-221-3p hsa-miR-93-5p hsa-miR-124-3p hsa-miR-570-5p hsa-miR-5087 hsa-miR-4748 hsa-miR-4464 hsa-miR-500b-3p hsa-miR-155-5p hsa-miR-200c-3p hsa-miR-511-5p hsa-miR-30a-5p hsa-miR-607 hsa-miR-140-3p hsa-miR-21-5p hsa-miR-130b-3p hsa-miR-6750-3p
